translation release factor activity, codon specific
Drosophila melanogaster, Gene Ontology annotations

A translation release factor that is specific for one or more particular termination codons; acts at the ribosomal A-site and require polypeptidyl-tRNA at the P-site.

Identifier: GO:0016149
Parent terms: is a translation release factor activity
Aspect: molecular function
Evidence codes: IBA biological aspect of ancestor; ISS sequence or structural similarity

Genes annotated directly (2):
- eRF1 (eukaryotic translation release factor 1): enables, IBA
- mRF1 (mitochondrial translation release factor 1): enables, ISS
